Organism: Homo sapiens
Source: ChEA3 tissue library, other lower GI
Content: genes co-expressed with the factor in samples of this tissue

Co-expressed genes (300):
SLC71A3P, METTL21EP, BMS1P1, SUGT1, FBXL13, SEPTIN14P19, AC002429.5, SUGT1P3, CSNK1G1, ULK4P2, LINC00431, LASP1NB, BMS1P4, PA2G4P4, RP11-43F13.1, ANKRD18CP, CR848007.2, SUGT1P1, UBXN8, GAN, CEP164P1, LRRC37BP1, TAS2R12P, TPTE2P6, AC092835.2,
AC007875.2, PARGP1, RAB40AL, RP1-274L7.4, BMS1P2, RP11-15B24.5, AC098826.5, RP11-295P9.13, RP11-726G1.1, USP3, EIF4ENIF1, PDXDC2P, RP11-495P10.10, RP11-236F9.2, LINC00674, AC016582.2, CASP8AP2, RRN3P2, ANKRD18DP, RNY4P13, HEATR4, CCDC150P1, PLGLB2, COCH, CD99P1,
SCAMP1, RP11-381O7.3, ENPP7P8, RP11-504P24.3, NUPR2, UHRF2P1, SMURF2P1, RP11-206L10.8, DEFB109A, FAM238A, FAM91A3P, RP11-119D9.4, PPP1R2, CTD-2313N18.7, CH17-472G23.2, RP11-55J15.2, HERC2P4, GOLGA8M, RP11-815J4.6, ZNF550, BAALC, MRPS31P5, CTD-2116N17.1, AC009120.3, NKAPP1,
AC004381.8, PRSS51, RP11-611O2.3, RP11-128B16.5, RP11-848G14.2, ZP3RP, RP1-283E3.4, LINC03124, VDAC1P8, RP11-1305N21.3, PARG, AC007283.4, RP11-574E24.3, SUZ12P1, POLR1HASP, RP11-403I13.4, TPTEP1, SLC44A3-AS1, BCORP1, RP11-303G3.6, TIRAP, DEFB109D, GPR61, ZNF705EP, CCDC196,
LDHAL6B, PCBP2P1, RP11-23J9.7, PLGLA, SUGT1P2, SMIM35, GPR65, BP-2189O9.2, RPSAP41, RP11-834C11.7, RP11-550I24.3, KIZ, HCG27, DEFB109B, XX-CR54.1, RP11-111F5.5, BX004987.1, OR5BK1P, RP11-369J21.13, SPINK7, SMIM31, PRIM2, OOSP1, RP13-726E6.2, AC144568.4,
CTC-527H23.1, XX-FW81066F1.2, MRPS6P2, ANXA8L1, RBBP4P2, STPG4, IFITM4P, UBE2L4, OR2A1, RP11-643G16.4, RP11-262H14.11, AP1B1P1, RP11-6B6.3, ENPP7P4, RP11-403I13.9, HMGN2P28, PGBD4P3, ALG1L2, RP11-27I1.4, NR2E3, INSL6, RP11-885B4.2, BP-2171C21.2, OR52H2P, CTD-2547E10.6,
KCNJ10, RP11-50E11.2, ZNF778, CTC-250P20.2, PRR13P1, RP11-167N24.3, RP11-702H23.2, RP11-84A14.6, UOX, PARP4P3, RP5-937E21.8, AC007326.1, RP11-382B18.5, IL36RN, RP3-370M22.8, TRGV1, SNX18P26, DDN, CCDC192, RNF2P1, RP5-1059H15.1, NBPF5P, CCDC179, TEX12, RP4-777O23.3,
FAM238B, RP11-345F18.1, RP11-62H7.3, MYOT, C1QTNF9, HNRNPA3P7, PDZK1P1, RPL23AP17, RP11-98L12.2, ATXN3L, SPTLC1P1, NPM1P43, RP13-210D15.4, ESRRAP2, FER1L5, CC2D2B, UBE2Q2P6, PKD1L3, AC130709.1, RP11-508N22.9, AGAP13P, GPR79P, TMEM247, RPL23AP18, RP11-15B24.3,
RP11-586K12.13, RP3-465N24.5, ENPP7P3, AC007228.8, FAM90A2P, IMPA1P1, AC010547.9, BMS1P7, RP11-275F13.3, RP11-453E17.3, FDPSP7, RP11-433C9.3, GNRHR, FAM184B, RP11-100G15.12, GS1-600G8.4, WASHC2EP, CYP4F30P, RP11-553K23.2, RP11-144C15.1, HMGN2P20, RBMY2TP, PPP1R2P1, AKR1C8, SERPINA15P,
AC096579.13, VENTXP6, AP002884.2, RP11-72I2.1, OR8B1P, THUMPD3, SLC25A24P1, TRGV3, ANTXRLP1, RP11-157L3.6, ZNF101P2, AC025263.3, NIPA2P1, UBE2L2, RP11-23J9.6, MOXD2P, RP11-83J16.3, RP11-690I21.3, OR5BT1P, CEACAM20, RP11-440I14.4, CH17-478G19.2, RP11-536C10.20, HMGN2P47, RBMY2EP,
RP11-505K9.4, CLDN34, LRRC77P, RP11-402G3.5, TRBV27, NLRP3P1, SVIL2P, RP3-511B24.5, LMAN1L, PFN1P3, RP11-741G21.1, API5P2, DUXAP9, RP11-392E22.5, AP005242.1, BMS1P3, CTD-2649C14.1, HSFY2, FAM74A3, CYP4F23P, OR2A42, RP11-141C7.5, ENPP7P7, ZNF345, ST3GAL1P1,
RP11-274B21.13, CH17-385C13.2, TRBV11-1, RP11-12A20.11, RP11-529I21.2, RP1-172N19.1, RP13-210D15.9, FADS2B, BMS1P21, RP11-123K3.4, RP11-474N8.9, PFN1P4, NME2P1, RP11-146B14.1, HAPSTR1, GLUD1P6, RP11-212P7.1, AC068279.3, RP11-572F4.1, RP11-69H7.2, CPLX3, RPL23AP1, LY6L, FAM25A, CDRT15

Transcription factor: ZNF19 (zinc finger protein 19)
